Organism: Rattus norvegicus
Source: Gene Ontology annotations
Aspect: biological process
Evidence codes: IEA electronic annotation; ISO sequence orthology; ISS sequence or structural similarity

Genes annotated directly (1):
- Slc44a4 (solute carrier family 44, member 4): involved in, ISS; IEA; ISO

GO term: acetylcholine secretion
The regulated release of acetylcholine by a cell.
Identifier: GO:0061526
Parent terms: is a acetylcholine transport; is a signal release
